alpha-ketoglutarate transmembrane transporter activity
Homo sapiens, Gene Ontology annotations

Enables the transfer of alpha-ketoglutarate from one side of a membrane to the other. Alpha-ketoglutarate (or oxoglutarate) is a compound with important roles in carbohydrate and amino acid metabolism, especially in transamination reactions and as a component of the TCA cycle.

Identifier: GO:0015139
Synonyms: 2-oxoglutarate transporter activity
Parent terms: is a dicarboxylic acid transmembrane transporter activity
Child terms with annotated genes: oxoglutarate:malate antiporter activity (1)
Aspect: molecular function
Evidence codes: IBA biological aspect of ancestor; IDA direct assay; IEA electronic annotation; IMP mutant phenotype; TAS traceable author statement

Genes annotated directly (6):
- SLC22A6 (solute carrier family 22 member 6): enables, IDA PMID:9950961
- SLC13A2 (solute carrier family 13 member 2): enables, IDA PMID:10894787; IBA; IEA
- SLC25A21 (solute carrier family 25 member 21): enables, IDA PMID:11083877; IMP PMID:29517768; TAS
- SLC22A7 (solute carrier family 22 member 7): enables, IDA PMID:11327718
- SLC13A3 (solute carrier family 13 member 3): enables, IDA PMID:30635937
- SLC25A11 (solute carrier family 25 member 11): enables, IEA
